Organism: Rattus norvegicus
Source: Alliance of Genome Resources disease annotations
Evidence codes: IEA electronic annotation

Associated genes (1):
- Zap70 (zeta chain of T cell receptor associated protein kinase 70): implicated via orthology, IEA based on ZAP70 (Hsa)

Disease: infantile onset multisystem autoimmune disease 2
An infantile onset multisystem autoimmune disease that has material basis in compound heterozygous mutation in the ZAP70 gene on chromosome 2q12.
Identifier: DOID:0061161
Synonyms: ADMIO2
Parent terms: is a autosomal recessive disease; is a infantile onset multisystem autoimmune disease
